Gene list: Driver genes in HGGNOS
Species: Homo sapiens
Database: IntOGen compendium of mutational cancer drivers
Parent terms: is a Cancer driver genes, all tumour types

Drivers (17):
- ACVR1 (activin A receptor type 1): activating, (11% of 106 samples, PEDCBIOP_WXS_HGG_PRY)
- ASXL1 (ASXL transcriptional regulator 1): loss of function, (2% of 106 samples, PEDCBIOP_WXS_HGG_PRY)
- ATRX (ATRX chromatin remodeler): loss of function, (11% of 106 samples, PEDCBIOP_WXS_HGG_PRY)
- BCORL1 (BCL6 corepressor like 1): loss of function, (3% of 106 samples, PEDCBIOP_WXS_HGG_PRY)
- BRAF (B-Raf proto-oncogene, serine/threonine kinase): loss of function, (5% of 106 samples, PEDCBIOP_WXS_HGG_PRY) | activating, (18% of 11 samples, PEDCBIOP_WXS_HGG_REL)
- CDKN2C (cyclin dependent kinase inhibitor 2C): activating, (2% of 106 samples, PEDCBIOP_WXS_HGG_PRY)
- EGFR (epidermal growth factor receptor): activating, (4% of 106 samples, PEDCBIOP_WXS_HGG_PRY)
- H3-3A (H3.3 histone A): activating, (50% of 20 samples, STJUDE_WGS_D_HGG_2018); (45% of 106 samples, PEDCBIOP_WXS_HGG_PRY)
- IDH1 (isocitrate dehydrogenase (NADP(+)) 1): activating, (4% of 106 samples, PEDCBIOP_WXS_HGG_PRY)
- KMT2D (lysine methyltransferase 2D): loss of function, (10% of 20 samples, STJUDE_WGS_D_HGG_2018); (3% of 106 samples, PEDCBIOP_WXS_HGG_PRY)
- NCOR2 (nuclear receptor corepressor 2): activating, (3% of 106 samples, PEDCBIOP_WXS_HGG_PRY)
- PDGFRA (platelet derived growth factor receptor alpha): activating, (15% of 20 samples, STJUDE_WGS_D_HGG_2018); (4% of 106 samples, PEDCBIOP_WXS_HGG_PRY)
- PIK3CA (phosphatidylinositol-4,5-bisphosphate 3-kinase catalytic subunit alpha): activating, (8% of 106 samples, PEDCBIOP_WXS_HGG_PRY)
- PPM1D (protein phosphatase, Mg2+/Mn2+ dependent 1D): loss of function, (5% of 106 samples, PEDCBIOP_WXS_HGG_PRY)
- PTEN (phosphatase and tensin homolog): loss of function, (4% of 106 samples, PEDCBIOP_WXS_HGG_PRY)
- SIRPA (signal regulatory protein alpha): activating, (18% of 11 samples, PEDCBIOP_WXS_HGG_REL)
- TP53 (tumor protein p53): loss of function, (60% of 20 samples, STJUDE_WGS_D_HGG_2018); (43% of 106 samples, PEDCBIOP_WXS_HGG_PRY) | activating, (36% of 11 samples, PEDCBIOP_WXS_HGG_REL)
